Gene set: men
Species: Homo sapiens
Database: Harmonizome dataset GeneRIF Biological Term Annotations
Set type: biological term
Association: gene-biological term associations from literature-supported statements describing functions of genes
Measurement: association by literature curation

Genes (618):
ABCA1 ABCB1 ABCD1 ABCG1 ABCG2 ABCG8 ACACA ACE ACE2 ACKR1 ACTN3 ADA ADCY3 ADD1 ADD2 ADH1B ADH1C ADIPOQ ADIPOR1 ADRA2B ADRB1 ADRB2 ADRB3 AGER AGRP
AGT AGTR1 AGTR2 AHR AHSG AKT1 ALB ALDH2 ALDOC ALK ALOX12 ALPL AMH ANGPT2 ANGPTL4 ANKK1 ANOS1 APC APOA1 APOA2 APOA4 APOA5 APOB APOC1 APOC3
APOE AR ARNT ASIP ATM ATP5F1A ATP6AP2 ATP6V0A2 AVP AVPR1A AVPR2 AZF1 AZGP1 BAX BCL2 BDNF BGLAP BIRC5 BLM BMAL1 BMI1 BMP2 BMP2K BMP7 BOLL
BRCA1 BRCA2 BRDT C3 CA2 CARD8 CASP4 CASP6 CASP9 CAT CAV1 CCK CCL11 CCL2 CCL5 CCN1 CCN4 CCND1 CCR2 CCR5 CD14 CD163 CD36 CD4 CD40
CD40LG CDC25A CDH1 CDH13 CDKN1A CDKN1B CDKN2A-AS1 CDY2A CETP CFH CFL1 CFTR CGA CHEK2 CHGA CHRNA3 CHRNA4 CHRNA5 CHRNB2 CIDEA CLCN7 CLDN11 CLEC4E CLU CNR1
CNR2 CNTFR COL18A1 COL1A1 COL1A2 COMT CPB2 CPT1B CRISP1 CRISP2 CRP CSMD3 CST3 CTLA4 CXCL12 CXCL8 CYBB CYP11A1 CYP11B2 CYP17A1 CYP19A1 CYP1A1 CYP1A2 CYP1B1 CYP21A2
CYP24A1 CYP27A1 CYP27B1 CYP2B6 CYP2C9 CYP2E1 CYP3A4 CYP3A5 CYP4A11 CYP4F2 CYP7A1 DAZ1 DAZ2 DAZ3 DAZ4 DAZL DCXR DDR1 DDX4 DKK1 DLG5 DMD DNMT3B DPP4 DPYD
DRD2 DRD4 DUP2Q31.1 EDN1 EGF EGFR EIF2B5 ELAC2 EMILIN1 EML4 ENHO ENPP1 ENTPD1 EPCAM EPHB2 EPPIN ERBB2 ERCC2 ERG ESR1 ESR2 ESX1 ETV5 F12 F13A1
F2 F2R F3 F5 F7 F8 FABP2 FABP4 FADS1 FAS FASLG FASN FATE1 FBLN1 FBN1 FCGR3A FFAR1 FGB FGF2 FGF23 FGFR1 FGFR4 FHL1 FLNA FMR1
FNDC5 FOXC2 FOXL2 FOXO3 FSHB FSHR FTH1 FTO GABRA1 GABRA2 GAL GATA3 GCG GCK GCKR GDF15 GDNF GGN GGT1 GH1 GHRH GHRL GIP GJA1 GNB3
GNRH1 GOSR2 GOT1 GP1BA GP6 GPT GPX1 GPX4 GRK4 GSTM1 GSTM3 GSTP1 GSTT1 H1-9P H2AX H2BC26 HARS2 HBA1 HFE HIF1A HINT1 HLA-DPB1 HLA-DQB1 HLA-DRB1 HLA-E
HMGA2 HORMAD1 HOXB13 HOXD4 HPN HR HRAS HRH1 HRH2 HSD11B1 HSD17B2 HSD17B3 HSD17B4 HSD3B1 HSD3B2 HSFY1 HSPA1A HSPA2 HTR1A HTR2A HTR2C HTR3B IAPP ICAM1 IDE
IFNG IGF1 IGF1R IGF2 IGFBP1 IGFBP2 IGFBP3 IL10 IL12B IL18 IL1B IL1R1 IL1RN IL2RA IL6 IL6R IL6ST ING2 INHA INHBA INHBB INS INSIG2 INSL3 JAZF1
KCNH2 KCNMB1 KIF6 KISS1 KIT KL KLK10 KLK11 KLK15 KLK2 KLK3 KLK5 KLK6 KNG1 KRAS L1RE1 LCAT LCN2 LCT LDLR LECT2 LEP LEPQTL1 LEPR LHCGR
LHX3 LIPC LIPE LIPG LPA LPIN1 LPL LRP5 LTA MAOA MAPKAPK2 MAS1 MBL2 MC4R MCHR1 MED12 MEFV MEN1 MGP MIR196A2 MIR26A1 MIR26B MLH1 MMP1 MMP12
MMP2 MMP3 MMP9 MPO MSH2 MSMB MSR1 MSTN MT-CO1 MT-CO2 MT-ND2 MT-ND4 MT-TH MTA1 MTHFR MTOR MTR MTRR MTTP MUC1 MYLIP MYOD1 NAMPT NAT1 NAT2
NCF1 NCF2 NCF4 NCOA1 NCOA3 NCOA4 NEAT1 NGF NKX3-1 NLRP3 NNMT NOG NOS2 NOS3 NPC1L1 NPC2 NPPB NPY NPY2R NQO1 NR0B2 NR1H2 NR1H3 NR3C1 NR5A1
NRG1 NRP1 NTRK1 NUMB ODF1 OLR1 OPN1LW OPRM1 OPRPN OXT OXTR P2RY2 PADI4 PCA3 PCSK1 PCSK9 PDE4D PDLIM5 PECAM1 PEMT PER2 PER3 PGR PHB1 PIK3CG
PITX2 PLA2G2A PLA2G7 PLAT PLAUR PLD3 PLIN1 PLIN2 PLIN3 PLIN4 POLG POMC PON1 PPARA PPARG PPARGC1A PPARGC1B PPIA PPP3R1 PRDX1 PRKAA1 PRKAA2 PRKAR1A PRL PRM1
PRM2 PROC PROS1 PSCA PSG1 PTEN PTGDS PTGS1 PTGS2 PTH PTPN22 PTX3 RABL2A RBMY1A1 RBP4 RDH5 RELN RET RETN RNASEL RNH1 ROPN1 RPS6 RPS6KB1 RXRA
RXRB S100B SCAP SCARB1 SCD SELENOP SEMA3B SEMA3F SEMG1 SERPINA1 SERPINA12 SERPINA5 SERPINA6 SERPINB3 SERPINE1 SERPINF1 SFRP1 SFTPA1 SFTPB SHBG SIRT1 SLC16A1 SLC16A2 SLC22A11 SLC22A12
SLC22A3 SLC2A4 SLC2A9 SLC30A8 SLC40A1 SLC6A3 SLC6A4 SLPI SMAD3 SMR3A SMTN SNCA SOCS3 SOCS7 SOD1 SOD2 SORBS1 SORL1 SORT1 SOS1 SOST SP110 SPANXB1 SPARC SRD5A1
SRD5A2 SREBF2 SRY STK39 STS SULT1A1 SULT1E1 SULT2A1 SUMO1 SUMO2 SUMO3 TCF7L2 TERT TFPI TFRC TGFB1 TGFBR1 TGIF2LX TGIF2LY THBS1 TIMP1 TLR4 TMPRSS2 TNF TNFRSF11A
TNFRSF11B TNFRSF1A TNFSF10 TNFSF11 TNNT2 TNP1 TNP2 TOMM40 TP53 TP53INP2 TPH1 TRAPPC2 TRPV6 TSC1 TSC2 TSC22D3 TSHB TSHR TSNAX TSPY1 TTR TUBA4A TUBB1 TXNRD1 TYMS
UBE2B UCP1 UCP2 UGT1A1 UGT2B17 UGT2B7 UNC93B1 USF1 USP9Y VCAM1 VDR VEGFA VLDLR VWF XIST XPNPEP2 XRCC1 XRCC3
